# Pharyngeal gland, Embryos

Organism: Caenorhabditis elegans
Source: singleCellBase
Tissue: Embryos

Markers, PMID 31488706 (1):
hlh-6

Papers: C. elegansA lineage-resolved molecular atlas of embryogenesis at single-cell resolution
